# DNMT3A

Organism: Homo sapiens
Source: miEAA, TransmiR Transcription factors precursor

microRNAs (193):
hsa-let-7b hsa-let-7e hsa-mir-1-1 hsa-mir-10396a hsa-mir-10397 hsa-mir-10398 hsa-mir-103a-2 hsa-mir-10522 hsa-mir-10523 hsa-mir-10525 hsa-mir-11181 hsa-mir-1183 hsa-mir-12118 hsa-mir-12121 hsa-mir-12124 hsa-mir-12128 hsa-mir-12136 hsa-mir-1229 hsa-mir-1231 hsa-mir-1237 hsa-mir-1245a hsa-mir-1255b-2 hsa-mir-125a hsa-mir-1273h hsa-mir-128-1
hsa-mir-129-1 hsa-mir-129-2 hsa-mir-1302-1 hsa-mir-1302-5 hsa-mir-1303 hsa-mir-133a-2 hsa-mir-140 hsa-mir-181c hsa-mir-181d hsa-mir-1908 hsa-mir-1915 hsa-mir-199b hsa-mir-22 hsa-mir-2276 hsa-mir-26b hsa-mir-29a hsa-mir-29b-1 hsa-mir-301a hsa-mir-3139 hsa-mir-3154 hsa-mir-3173 hsa-mir-3180-1 hsa-mir-3180-2 hsa-mir-3180-3 hsa-mir-3180-4
hsa-mir-3183 hsa-mir-3188 hsa-mir-3191 hsa-mir-3196 hsa-mir-3197 hsa-mir-32 hsa-mir-3202-1 hsa-mir-337 hsa-mir-339 hsa-mir-3610 hsa-mir-3648-2 hsa-mir-3649 hsa-mir-3654 hsa-mir-365a hsa-mir-3678 hsa-mir-3690-1 hsa-mir-3690-2 hsa-mir-378d-2 hsa-mir-3910-1 hsa-mir-3922 hsa-mir-3940 hsa-mir-3942 hsa-mir-3978 hsa-mir-4257 hsa-mir-4261
hsa-mir-4291 hsa-mir-4296 hsa-mir-4429 hsa-mir-4444-1 hsa-mir-4477b hsa-mir-4480 hsa-mir-4483 hsa-mir-4485 hsa-mir-4505 hsa-mir-4521 hsa-mir-4523 hsa-mir-4530 hsa-mir-4531 hsa-mir-454 hsa-mir-4632 hsa-mir-4635 hsa-mir-4638 hsa-mir-4644 hsa-mir-4655 hsa-mir-4658 hsa-mir-4665 hsa-mir-4672 hsa-mir-4683 hsa-mir-4690 hsa-mir-4709
hsa-mir-4733 hsa-mir-4735 hsa-mir-4742 hsa-mir-4743 hsa-mir-4753 hsa-mir-4755 hsa-mir-4756 hsa-mir-4757 hsa-mir-4793 hsa-mir-4796 hsa-mir-4797 hsa-mir-488 hsa-mir-5004 hsa-mir-5094 hsa-mir-5191 hsa-mir-548aa-2 hsa-mir-548al hsa-mir-548ar hsa-mir-548aw hsa-mir-550a-1 hsa-mir-550a-2 hsa-mir-550a-3 hsa-mir-554 hsa-mir-5586 hsa-mir-568
hsa-mir-5682 hsa-mir-5683 hsa-mir-5690 hsa-mir-570 hsa-mir-579 hsa-mir-584 hsa-mir-598 hsa-mir-608 hsa-mir-609 hsa-mir-6132 hsa-mir-616 hsa-mir-617 hsa-mir-618 hsa-mir-619 hsa-mir-620 hsa-mir-624 hsa-mir-634 hsa-mir-635 hsa-mir-6505 hsa-mir-6511a-1 hsa-mir-652 hsa-mir-6529 hsa-mir-662 hsa-mir-663a hsa-mir-665
hsa-mir-670 hsa-mir-6717 hsa-mir-6721 hsa-mir-6722 hsa-mir-6727 hsa-mir-6733 hsa-mir-6752 hsa-mir-6759 hsa-mir-6763 hsa-mir-6766 hsa-mir-6770-1 hsa-mir-6770-2 hsa-mir-6770-3 hsa-mir-6775 hsa-mir-6780a hsa-mir-6785 hsa-mir-6796 hsa-mir-6797 hsa-mir-6800 hsa-mir-6807 hsa-mir-6809 hsa-mir-6827 hsa-mir-6833 hsa-mir-6872 hsa-mir-6877
hsa-mir-6887 hsa-mir-7-1 hsa-mir-7114 hsa-mir-7162 hsa-mir-760 hsa-mir-7705 hsa-mir-8057 hsa-mir-8063 hsa-mir-8072 hsa-mir-8083 hsa-mir-8085 hsa-mir-8089 hsa-mir-8485 hsa-mir-885 hsa-mir-9-2 hsa-mir-943 hsa-mir-9898 hsa-mir-99b
